microRNA set: ZNF860
Species: Homo sapiens
Database: miEAA, NPInter mature

microRNAs (4):
hsa-miR-212-5p hsa-miR-378a-5p hsa-miR-378c hsa-miR-422a
